Organism: Homo sapiens
Source: Enrichr library BioPlex 2017
Set type: proteins that physically interact with the named protein or belong to its complex
Resource: http://bioplex.hms.harvard.edu/

Genes (13):
EAF1 MECP2 NPM1 RBM34 RPL14 RPL18A RPS14 RRP8 TAF1A TAF1B TAF1C TRIM44 ZNF2

Gene set: TAF1D
